Organism: Schizosaccharomyces pombe
Source: PomBase single-locus phenotype annotations

Genes whose perturbation gives this phenotype (6):
- mat1-Mi (M-specific transcription factor Mi): mat1-Midelta (deletion, Chromatin immunoprecipitation experiment) PMID:30089908
- mat2-Pi (silenced P-specific polypeptide Pi): mat2-Pidelta (deletion, Chromatin immunoprecipitation experiment) PMID:30089908
- mid1 (anillin-related medial ring protein Mid1): mid1-nsm (amino_acid_deletion_and_mutation, Not assayed or wild type, Chromatin immunoprecipitation experiment) PMID:21098635
- nrm1 (protein nrm1): nrm1delta (deletion, Chromatin immunoprecipitation experiment) PMID:19714215
- oxs1 (oxidative stress transcription coactivator/ribosome recycling protein Oxs1): oxs1delta (deletion, Chromatin immunoprecipitation experiment) PMID:27664222
- res1 (MBF transcription factor complex subunit Res1): res1delta (deletion, Chromatin immunoprecipitation experiment) PMID:19714215

Phenotype: abolished protein localization to chromatin at promoter
A cell phenotype observed in the vegetative growth phase of the life cycle in which the localization of a protein to chromatin at one or more specific promoter elements is abolished.
Identifier: FYPO:0006349
Synonyms: abolished protein localisation to chromatin at promoter during vegetative growth; abolished protein localization to chromatin at promoter element; protein localization to chromatin at promoter abolished
Parent terms: is a abolished protein localization to chromatin during vegetative growth
